Disease: hereditary spastic paraplegia 30B
Species: Caenorhabditis elegans
Database: Alliance of Genome Resources disease annotations
Description: A hereditary spastic paraplegia 30 that has material basis in homozygous mutation in the KIF1A gene on chromosome 2q37.
Identifier: DOID:0070646
Synonyms: autosomal recessive spastic paraplegia 30; autosomal recessive spastic paraplegia 30B; SPG30B
Parent terms: is a autosomal recessive disease; is a hereditary spastic paraplegia 30
Evidence codes: IEA electronic annotation

Associated genes (1):
- unc-104 (Kinesin-like protein unc-104): implicated via orthology, IEA based on KIF1A (Hsa)
